microRNA set: ST6GAL2
Species: Homo sapiens
Database: miEAA, miRTarBase mature

microRNAs (24):
hsa-miR-548aq-3p, hsa-miR-548am-3p, hsa-miR-548ah-3p, hsa-miR-185-5p, hsa-miR-548ar-3p, hsa-miR-548ae-3p, hsa-miR-7153-5p, hsa-miR-4644, hsa-miR-548f-3p, hsa-miR-548az-3p, hsa-miR-552-3p, hsa-miR-15b-3p, hsa-miR-548aj-3p, hsa-miR-548a-3p, hsa-miR-548j-3p, hsa-miR-5192, hsa-miR-146a-5p, hsa-miR-548e-3p, hsa-miR-3529-3p, hsa-miR-4306, hsa-miR-3925-5p, hsa-miR-125a-3p, hsa-miR-548x-3p, hsa-miR-146b-5p
